Organism: Mus musculus
Source: Alliance of Genome Resources curated wild-type expression (part 5 of 6)
Aspect: anatomical structure
Further genes annotated only to more specific terms: 326

Genes expressed here, continued:
- Pafah2: (TS22, RNA in situ) PMID:14681479
- Paics: (TS22, RNA in situ) PMID:14681479
- Pak1: (TS22, RNA in situ) PMID:14681479; (TS23, RNA in situ) PMID:16602821
- Pak4: (TS22, RNA in situ) PMID:14681479
- Pak6: (TS23, RNA in situ) PMID:16602821
- Pank1: (TS22, RNA in situ) PMID:14681479
- Pank4: (TS22, RNA in situ) PMID:14681479
- Pantr1 (POU domain, class 3, transcription factor 3 adjacent noncoding transcript 1): (TS21, RNA in situ) PMID:37524711
- Paox: (TS23, RNA in situ) PMID:16602821
- Papola: (TS22, RNA in situ) PMID:14681479
- Papss1: (TS22, RNA in situ) PMID:14681479
- Paqr8: (TS22, RNA in situ) PMID:34321999
- Park7: (TS23, RNA in situ) PMID:16602821
- Parp2: (TS23, RNA in situ) PMID:16602821
- Parp6: (TS28, RT-PCR) PMID:30995482; (TS24, RT-PCR) PMID:30995482; 3 more
- Parp9: (TS23, RNA in situ) PMID:16602821
- Parva: (TS22, RNA in situ) PMID:14681479
- Parvb: (TS22, RNA in situ) PMID:14681479
- Patz1: (TS25, RNA in situ) PMID:22886576; (TS22, RNA in situ) PMID:14681479
- Pax6: (TS21, immunohistochemistry) PMID:22516202; (TS21, immunohistochemistry) PMID:28414797; 24 more
- Pax7 (paired box 7): (TS22, RNA in situ) PMID:14681479; (TS22, RNA in situ) PMID:17953485
- Paxbp1 (PAX3 and PAX7 binding protein 1): (TS22, RNA in situ) PMID:14681479
- Pbk: (TS22, RNA in situ) PMID:14681479
- Pbrm1: (TS20, RNA in situ) PMID:39664574; (TS22, RNA in situ) PMID:39664574; 1 more
- Pcbp3: (TS22, RNA in situ) PMID:14681479
- Pcca: (TS22, RNA in situ) PMID:14681479
- Pcdh12: (TS23, RNA in situ) PMID:16602821
- Pcdh17: (TS22, RNA in situ) PMID:14681479
- Pcdh9: (TS22, RNA in situ) PMID:14681479
- Pcdha: (TS22, RNA in situ) PMID:14681479; (TS28, RNA in situ) PMID:19625505
- Pcdhg: (TS28, RNA in situ) PMID:19625505; (TS22, RNA in situ) PMID:14681479
- Pck2: (TS22, RNA in situ) PMID:14681479
- Pclo: (TS23, RNA in situ) PMID:16602821
- Pcna: (TS21, immunohistochemistry) PMID:18651664; (TS24, immunohistochemistry) PMID:11152634; 1 more
- Pcnt: (TS23, RNA in situ) PMID:25191221
- Pcp2: (TS23, RNA in situ) PMID:16602821
- Pcp4: (TS22, RNA in situ) PMID:14681479; (TS23, RNA in situ) PMID:16602821
- Pcsk1n: (TS22, RNA in situ) PMID:14681479
- Pcsk9: (TS20, RNA in situ) PMID:21518694
- Pcx: (TS22, RNA in situ) PMID:14681479
- Pcyt1a: (TS22, RNA in situ) PMID:14681479; (TS23, RNA in situ) PMID:16602821
- Pcyt1b: (TS22, RNA in situ) PMID:14681479; (TS23, RNA in situ) PMID:16602821
- Pcyt2: (TS22, RNA in situ) PMID:14681479
- Pde1a: (TS22, RNA in situ) PMID:14681479
- Pde1b: (TS22, RNA in situ) PMID:17953485; (TS22, RNA in situ) PMID:14681479
- Pde1c: (TS23, RNA in situ) PMID:16602821; (TS22, RNA in situ) PMID:17953485; 1 more
- Pde2a: (TS22, RNA in situ) PMID:14681479
- Pde3b (phosphodiesterase 3B, cGMP-inhibited): (TS22, RNA in situ) PMID:14681479
- Pde4a (phosphodiesterase 4A, cAMP specific): (TS22, RNA in situ) PMID:14681479
- Pde4b: (TS22, RNA in situ) PMID:14681479
- Pde4d: (TS22, RNA in situ) PMID:14681479
- Pde4dip: (TS22, RNA in situ) PMID:14681479
- Pde5a: (TS22, RNA in situ) PMID:14681479
- Pde6d: (TS22, RNA in situ) PMID:14681479
- Pde7a: (TS22, RNA in situ) PMID:14681479
- Pde7b: (TS23, RNA in situ) PMID:16602821
- Pde8b: (TS22, RNA in situ) PMID:14681479
- Pde9a: (TS22, RNA in situ) PMID:14681479
- Pdgfra: (TS22, RNA in situ) PMID:14681479; (TS22, RNA in situ) PMID:12837627; 1 more
- Pdgfrb (platelet derived growth factor receptor, beta polypeptide): (TS23, immunohistochemistry) PMID:25391964
- Pdha1: (TS22, RNA in situ) PMID:14681479
- Pdha2 (pyruvate dehydrogenase E1 alpha 2): (TS22, RNA in situ) PMID:14681479
- Pdk1: (TS22, RNA in situ) PMID:14681479
- Pdk3: (TS22, RNA in situ) PMID:14681479
- Pdpk1 (3-phosphoinositide dependent protein kinase 1): (TS23, RNA in situ) PMID:16602821
- Pdpn: (TS23, RNA in situ) PMID:16602821
- Pds5a: (TS22, RNA in situ) PMID:14681479
- Pds5b: (TS22, RNA in situ) PMID:14681479
- Pdxdc1: (TS23, RNA in situ) PMID:16602821
- Pdxp: (TS22, RNA in situ) PMID:14681479
- Pdzk1ip1: (TS23, RNA in situ) PMID:16602821
- Pecam1: (TS23, RNA in situ) PMID:16602821
- Peg12: (TS23, RNA in situ) PMID:21267068
- Peg3: (TS26, RT-PCR) PMID:30995482
- Pemt: (TS23, RNA in situ) PMID:16602821
- Per1: (TS23, RNA in situ) PMID:16602821
- Per2: (TS23, RNA in situ) PMID:16602821; (TS22, RNA in situ) PMID:14681479
- Pex14: (TS22, RNA in situ) PMID:14681479
- Pfas: (TS22, RNA in situ) PMID:14681479
- Pfkfb2: (TS22, RNA in situ) PMID:14681479
- Pfkfb4: (TS23, RNA in situ) PMID:16602821; (TS22, RNA in situ) PMID:14681479
- Pfkl: (TS22, RNA in situ) PMID:14681479; (TS22, RNA in situ) PMID:17626619
- Pfkm: (TS22, RNA in situ) PMID:14681479; (TS22, RNA in situ) PMID:17626619
- Pfkp: (TS22, RNA in situ) PMID:14681479; (TS22, RNA in situ) PMID:17626619
- Pgam1: (TS22, RNA in situ) PMID:14681479; (TS22, RNA in situ) PMID:17626619
- Pgam2: (TS22, RNA in situ) PMID:17626619; (TS22, RNA in situ) PMID:14681479
- Pgk1: (TS22, RNA in situ) PMID:17626619; (TS22, RNA in situ) PMID:14681479
- Pgrmc1: (TS22, RNA in situ) PMID:14681479
- Phactr4: (TS23, RNA in situ) PMID:16602821
- Phb2 (prohibitin 2): (TS22, RNA in situ) PMID:14681479
- Phc1: (TS22, RNA in situ) PMID:14681479
- Phc2: (TS27, RNA in situ) PMID:15580621
- Phf2: (TS22, RNA in situ) PMID:14681479
- Phf21a (PHD finger protein 21A): (TS21, RNA in situ) PMID:22770980; (TS26, RT-PCR) PMID:30995482
- Phf24: (TS23, RNA in situ) PMID:16602821
- Phf3: (TS23, RNA in situ) PMID:16602821
- Phf6: (TS22, RNA in situ) PMID:34321999
- Phgdh: (TS22, RNA in situ) PMID:14681479
- Phip: (TS23, RNA in situ) PMID:16602821
- Phpt1: (TS22, RNA in situ) PMID:14681479
- Pi4k2a: (TS22, RNA in situ) PMID:14681479
- Pi4ka (phosphatidylinositol 4-kinase alpha): (TS22, RNA in situ) PMID:14681479
- Picalm: (TS26, RT-PCR) PMID:30995482
- Pigf: (TS22, RNA in situ) PMID:14681479
- Pigk: (TS22, RNA in situ) PMID:14681479
- Pign: (TS23, RNA in situ) PMID:16602821
- Pigq: (TS22, RNA in situ) PMID:14681479
- Pigs: (TS22, RNA in situ) PMID:14681479
- Pik3cd: (TS22, RNA in situ) PMID:14681479
- Pik3r1: (TS22, RNA in situ) PMID:14681479; (TS23, RNA in situ) PMID:16602821
- Pik3r3: (TS22, RNA in situ) PMID:14681479
- Pink1: (TS22, RNA in situ) PMID:14681479
- Pip4k2a: (TS22, RNA in situ) PMID:14681479
- Pip5k1a: (TS22, RNA in situ) PMID:14681479
- Pip5k1c: (TS22, RNA in situ) PMID:14681479
- Pisd: (TS23, RNA in situ) PMID:16602821; (TS22, RNA in situ) PMID:14681479
- Pitpna: (TS20, immunohistochemistry) PMID:29587143
- Pitpnb: (TS20, immunohistochemistry) PMID:29587143
- Pitpnc1: (TS23, RNA in situ) PMID:16602821; (TS28, RNA in situ) PMID:12562526
- Pitpnm1: (TS23, RNA in situ) PMID:16602821
- Pitpnm2: (TS23, RNA in situ) PMID:16602821
- Pkd1: (TS23, RNA in situ) PMID:16602821
- Pkd2: (TS23, RNA in situ) PMID:16602821
- Pkia: (TS22, RNA in situ) PMID:14681479
- Pklr: (TS22, RNA in situ) PMID:17626619; (TS22, RNA in situ) PMID:14681479
- Pkm: (TS22, RNA in situ) PMID:17626619; (TS22, RNA in situ) PMID:14681479
- Pla2g12a: (TS22, RNA in situ) PMID:14681479
- Pla2g15: (TS22, RNA in situ) PMID:14681479
- Pla2g4c: (TS23, RNA in situ) PMID:16602821
- Pla2g4e: (TS22, RNA in situ) PMID:14681479
- Pla2g5: (TS22, RNA in situ) PMID:14681479
- Pla2r1: (TS23, RNA in situ) PMID:16602821
- Plagl1: (TS23, RNA in situ) PMID:16602821
- Plcb1: (TS22, RNA in situ) PMID:14681479
- Plcb3: (TS22, RNA in situ) PMID:14681479
- Plcb4: (TS22, RNA in situ) PMID:14681479
- Plcd3: (TS22, RNA in situ) PMID:14681479
- Plcg1: (TS22, RNA in situ) PMID:14681479; (TS23, RNA in situ) PMID:21267068
- Plcl2: (TS22, RNA in situ) PMID:14681479
- Plcxd2 (phosphatidylinositol-specific phospholipase C, X domain containing 2): (TS22, RNA in situ) PMID:14681479; (TS23, RNA in situ) PMID:16602821
- Plcz1: (TS22, RNA in situ) PMID:14681479
- Pld1 (phospholipase D1): (TS22, RNA in situ) PMID:14681479
- Pld2: (TS22, RNA in situ) PMID:14681479
- Pld3: (TS22, RNA in situ) PMID:14681479
- Plekhb1: (TS23, RNA in situ) PMID:16602821
- Plk1: (TS22, RNA in situ) PMID:14681479
- Plk3: (TS23, RNA in situ) PMID:16602821
- Plod1: (TS22, RNA in situ) PMID:14681479
- Plp1: (TS22, RNA in situ) PMID:14681479
- Plp2: (TS23, RNA in situ) PMID:16602821
- Plpp1: (TS22, RNA in situ) PMID:14681479
- Plpp3 (phospholipid phosphatase 3): (TS22, RNA in situ) PMID:14681479
- Plppr5: (TS27, immunohistochemistry) PMID:35496908
- Plxna1: (TS23, RNA in situ) PMID:16602821
- Plxna3: (TS22, RNA in situ) PMID:14681479; (TS23, RNA in situ) PMID:16602821; 1 more
- Plxnb1: (TS22, RNA in situ) PMID:14681479
- Plxnb2: (TS22, RNA in situ) PMID:14681479
- Plxnc1: (TS23, RNA in situ) PMID:16602821
- Pmel: (TS22, RNA in situ) PMID:14681479
- Pmm2: (TS22, RNA in situ) PMID:14681479
- Pnck: (TS22, RNA in situ) PMID:14681479; (TS22, RNA in situ) PMID:17953485
- Pnkd (paroxysmal nonkinesiogenic dyskinesia): (TS23, RNA in situ) PMID:16602821
- Pnliprp1: (TS22, RNA in situ) PMID:14681479
- Pnoc: (TS23, RNA in situ) PMID:16602821
- Pnp: (TS22, RNA in situ) PMID:14681479
- Pnpo: (TS22, RNA in situ) PMID:14681479
- Pnrc1: (TS22, RNA in situ) PMID:14681479
- Podxl: (TS22, RNA in situ) PMID:14681479
- Pofut2: (TS22, RNA in situ) PMID:14681479
- Pofut3: (TS23, RNA in situ) PMID:16602821
- Pola2: (TS22, RNA in situ) PMID:14681479
- Pold1: (TS22, RNA in situ) PMID:14681479
- Pold3: (TS22, RNA in situ) PMID:14681479; (TS23, RNA in situ) PMID:16602821
- Pole: (TS22, RNA in situ) PMID:14681479
- Pole3: (TS22, RNA in situ) PMID:14681479
- Pole4: (TS22, RNA in situ) PMID:14681479
- Polr1a: (TS22, RNA in situ) PMID:14681479
- Polr1b: (TS22, RNA in situ) PMID:14681479
- Polr1c: (TS22, RNA in situ) PMID:14681479
- Polr1d: (TS22, RNA in situ) PMID:14681479
- Polr1e: (TS22, RNA in situ) PMID:14681479
- Polr2a: (TS22, RNA in situ) PMID:14681479
- Polr2b: (TS22, RNA in situ) PMID:14681479
- Polr2e: (TS22, RNA in situ) PMID:14681479
- Polr2g: (TS22, RNA in situ) PMID:14681479
- Polr2h (polymerase (RNA) II (DNA directed) polypeptide H): (TS22, RNA in situ) PMID:14681479
- Polr2i: (TS22, RNA in situ) PMID:14681479
- Polr2j (polymerase (RNA) II (DNA directed) polypeptide J): (TS22, RNA in situ) PMID:14681479
- Polr2l: (TS22, RNA in situ) PMID:14681479
- Polr3e: (TS22, RNA in situ) PMID:14681479
- Polr3f: (TS22, RNA in situ) PMID:14681479
- Polr3g: (TS27, RNA in situ) PMID:25556833
- Polr3h: (TS22, RNA in situ) PMID:14681479
- Polr3k: (TS22, RNA in situ) PMID:14681479
- Pomgnt1: (TS22, RNA in situ) PMID:14681479
- Por: (TS22, RNA in situ) PMID:14681479
- Porcn: (TS23, RNA in situ) PMID:21267068
- Postn: (TS24, immunohistochemistry) PMID:18040074; (TS20, immunohistochemistry) PMID:18040074
- Pou3f1: (TS22, RNA in situ) PMID:14681479; (TS22, RNA in situ) PMID:22923088; 1 more
- Pou3f2 (POU domain, class 3, transcription factor 2): (TS27, immunohistochemistry) PMID:26290337; (TS27, immunohistochemistry) PMID:9106466; 8 more
- Pou3f3: (TS22, immunohistochemistry) PMID:22892427; (TS20, immunohistochemistry) PMID:22892427; 4 more
- Pou3f4: (TS23, RNA in situ) PMID:16602821
- Pou5f1: (TS23, RNA in situ) PMID:16602821
- Pou6f1: (TS23, RNA in situ) PMID:16602821
- Ppa1: (TS22, RNA in situ) PMID:14681479
- Ppat: (TS22, RNA in situ) PMID:14681479
- Ppcdc: (TS22, RNA in situ) PMID:14681479
- Ppfia1: (TS23, RNA in situ) PMID:16602821
- Ppfia4 (protein tyrosine phosphatase, receptor type, f polypeptide (PTPRF), interacting protein (liprin), alpha 4): (TS23, RNA in situ) PMID:16602821
- Ppfibp1: (TS23, RNA in situ) PMID:16602821
- Ppih: (TS23, RNA in situ) PMID:16602821
- Ppm1e (protein phosphatase 1E (PP2C domain containing)): (TS23, RNA in situ) PMID:16602821
- Ppm1n: (TS23, RNA in situ) PMID:16602821
- Ppox: (TS22, RNA in situ) PMID:14681479
- Ppp1cc (protein phosphatase 1 catalytic subunit gamma): (TS23, RNA in situ) PMID:16602821
- Ppp1r11: (TS23, RNA in situ) PMID:16602821
- Ppp1r14b: (TS25, RNA in situ) PMID:8670283
- Ppp1r16b: (TS23, RNA in situ) PMID:16602821
- Ppp1r1b: (TS23, RNA in situ) PMID:16602821
- Ppp1r9b (protein phosphatase 1, regulatory subunit 9B): (TS23, RNA in situ) PMID:16602821
- Ppp2ca: (TS22, RNA in situ) PMID:14681479
- Ppp2cb: (TS23, RNA in situ) PMID:16602821
- Ppp2r1a: (TS22, RNA in situ) PMID:14681479
- Ppp2r2c: (TS22, RNA in situ) PMID:33760820
- Ppp2r2d: (TS23, RNA in situ) PMID:16602821
- Ppp2r5c: (TS23, RNA in situ) PMID:16602821
- Ppp3ca: (TS23, RNA in situ) PMID:21267068; (TS26, RT-PCR) PMID:30995482
- Ppp4r1: (TS23, RNA in situ) PMID:16602821
- Ppp4r3b: (TS23, RNA in situ) PMID:16602821
- Ppp6c: (TS23, RNA in situ) PMID:16602821
- Ppp6r2: (TS23, RNA in situ) PMID:16602821
- Ppp6r3: (TS26, RT-PCR) PMID:30995482
- Ppt1: (TS22, RNA in situ) PMID:14681479
- Prc1: (TS22, RNA in situ) PMID:14681479
- Prdm12: (TS22, RNA in situ) PMID:14681479
- Prdx1: (TS22, RNA in situ) PMID:14681479
- Prdx2: (TS22, RNA in situ) PMID:14681479
- Prdx3 (peroxiredoxin 3): (TS22, RNA in situ) PMID:14681479
- Prdx6: (TS22, RNA in situ) PMID:14681479
- Prdx6b (peroxiredoxin 6B): (TS22, RNA in situ) PMID:14681479
- Prickle1: (TS28, RNA in situ) PMID:16487141
- Prickle2: (TS28, RNA in situ) PMID:16487141
- Prim1: (TS22, RNA in situ) PMID:14681479
- Prim2: (TS22, RNA in situ) PMID:14681479
- Prkaca: (TS22, RNA in situ) PMID:14681479; (TS28, RNA in situ) PMID:2619996
- Prkacb: (TS28, RNA in situ) PMID:2619996; (TS22, RNA in situ) PMID:14681479
- Prkag2: (TS22, RNA in situ) PMID:14681479
- Prkar1a: (TS28, RNA in situ) PMID:2619996
- Prkar1b (protein kinase, cAMP dependent regulatory, type I beta): (TS23, RNA in situ) PMID:16602821; (TS22, RNA in situ) PMID:14681479; 1 more
- Prkar2a: (TS28, RNA in situ) PMID:2619996
- Prkar2b: (TS28, RNA in situ) PMID:2619996; (TS23, RNA in situ) PMID:16602821
- Prkca (protein kinase C, alpha): (TS22, RNA in situ) PMID:14681479
- Prkcb: (TS23, RNA in situ) PMID:16602821
- Prkcd: (TS23, RNA in situ) PMID:16602821
- Prkci: (TS22, RNA in situ) PMID:16931174; (TS24, RNA in situ) PMID:16931174; 1 more
- Prkcz: (TS20, RNA in situ) PMID:16931174; (TS23, RNA in situ) PMID:16602821; 1 more
- Prkd3: (TS22, RNA in situ) PMID:14681479
- Prkg1: (TS28, immunohistochemistry) PMID:16154207
- Prkn: (TS23, RNA in situ) PMID:16602821
- Prmt2: (TS22, RNA in situ) PMID:14681479
- Prmt3: (TS23, RNA in situ) PMID:16602821
- Prnp: (TS23, RNA in situ) PMID:16602821; (TS24, immunohistochemistry) PMID:19760599
- Prodh: (TS23, RNA in situ) PMID:16602821
- Prom1: (TS28, knock-in reporter) PMID:19718438
- Prox1: (TS23, immunohistochemistry) PMID:28414797
- Prpf40a: (TS22, RNA in situ) PMID:14681479; (TS23, RNA in situ) PMID:16602821
- Prps1: (TS23, RNA in situ) PMID:16602821
- Prps2: (TS23, RNA in situ) PMID:16602821
- Prr12: (TS23, RNA in situ) PMID:16602821
- Prrt2: (TS23, RT-PCR) PMID:32891704
- Prrx1: (TS22, RNA in situ) PMID:14681479
- Prrx2: (TS22, RNA in situ) PMID:14681479
- Prune1 (prune exopolyphosphatase): (TS23, RNA in situ) PMID:16602821; (TS22, RNA in situ) PMID:17033939; 1 more
- Psap: (TS22, RNA in situ) PMID:14681479
- Psat1: (TS22, RNA in situ) PMID:14681479
- Psen1: (TS23, RNA in situ) PMID:16602821
- Psen2: (TS23, RNA in situ) PMID:16602821
- Psma6: (TS23, RNA in situ) PMID:16602821
- Psmb1: (TS23, RNA in situ) PMID:16602821
- Psmc3: (TS22, RNA in situ) PMID:14681479
- Psmd11: (TS22, RT-PCR) PMID:35020876
- Psmg1: (TS23, RNA in situ) PMID:16602821
- Psph: (TS22, RNA in situ) PMID:14681479
- Ptbp2: (TS22, RNA in situ) PMID:14681479
- Ptch2: (TS23, RNA in situ) PMID:16602821
- Ptdss1: (TS22, RNA in situ) PMID:14681479
- Pten: (TS23, RNA in situ) PMID:16602821
- Ptf1a: (TS23, RNA in situ) PMID:16602821
- Ptger4: (TS23, RNA in situ) PMID:16602821
- Ptgis: (TS22, RNA in situ) PMID:14681479
- Ptgs1 (prostaglandin-endoperoxide synthase 1): (TS22, RNA in situ) PMID:14681479
- Ptgs2os2: (TS28, knock-in reporter) PMID:26034286
- Ptma: (TS23, RNA in situ) PMID:16602821; (TS26, RNA in situ) PMID:8866647; 1 more
- Ptn: (TS22, immunohistochemistry) PMID:7867507; (TS23, RNA in situ) PMID:16602821
- Ptp4a1: (TS22, RNA in situ) PMID:10194868; (TS20, RNA in situ) PMID:10194868; 1 more
- Ptpn5: (TS23, RNA in situ) PMID:16602821
- Ptprd: (TS22, RNA in situ) PMID:14681479
- Ptprg: (TS23, RNA in situ) PMID:16602821
- Ptprk: (TS23, RNA in situ) PMID:16602821; (TS22, RNA in situ) PMID:9510027; 1 more
- Ptprm: (TS22, RNA in situ) PMID:14681479; (TS22, RNA in situ) PMID:9510027; 2 more
- Ptprs: (TS23, RNA in situ) PMID:16602821
- Ptprt: (TS22, RNA in situ) PMID:14681479; (TS22, RNA in situ) PMID:17953485
- Ptpru: (TS28, RNA in situ) PMID:9510027; (TS22, RNA in situ) PMID:14681479
- Ptprz1: (TS23, RNA in situ) PMID:16602821
- Pts: (TS23, RNA in situ) PMID:16602821
- Pttg1: (TS23, RNA in situ) PMID:16602821
- Pttg1ip: (TS22, RNA in situ) PMID:14681479
- Pura: (TS22, RNA in situ) PMID:14681479
- Pvalb: (TS28, immunohistochemistry) PMID:22791192; (TS23, RNA in situ) PMID:16602821
- Pycr1 (pyrroline-5-carboxylate reductase 1): (TS22, RNA in situ) PMID:14681479
- Pycr2: (TS22, RNA in situ) PMID:14681479
- Pygb: (TS23, RNA in situ) PMID:16602821; (TS22, RNA in situ) PMID:14681479
- Pyroxd1: (TS23, RNA in situ) PMID:16602821
- Qars1: (TS22, RNA in situ) PMID:14681479
- Qdpr: (TS22, RNA in situ) PMID:14681479
- Qrich1: (TS20, RNA in situ) PMID:30281152
- Qtrt1: (TS22, RNA in situ) PMID:14681479
- R3hdm1: (TS26, RT-PCR) PMID:30995482
- Rab18: (TS23, RNA in situ) PMID:16602821
- Rab23: (TS23, RNA in situ) PMID:16602821
- Rab5b: (TS23, RNA in situ) PMID:16602821
- Rac1: (TS23, RNA in situ) PMID:16602821
- Rack1: (TS26, RNA in situ) PMID:16414032
- Rad21: (TS26, RNA in situ) PMID:27321927; (TS22, RNA in situ) PMID:14681479
- Rad54b (RAD54 homolog B (S. cerevisiae)): (TS22, RNA in situ) PMID:14681479
- Rai1: (TS23, RNA in situ) PMID:16602821
- Ralgapb: (TS23, RNA in situ) PMID:16602821
- Rapsn: (TS23, RNA in situ) PMID:16602821
- Rara: (TS22, RNA in situ) PMID:14681479
- Rars1: (TS22, RNA in situ) PMID:14681479
- Rars2: (TS22, RNA in situ) PMID:14681479
- Rasgrf1: (TS23, RNA in situ) PMID:16602821; (TS22, RNA in situ) PMID:14681479; 1 more
- Rbbp5: (TS22, immunohistochemistry) PMID:35563756
- Rbck1: (TS23, RNA in situ) PMID:16602821
- Rbfox1: (TS28, RNA in situ) PMID:21346316; (TS21, western) PMID:21346316; 3 more
- Rbfox3: (TS23, RNA in situ) PMID:16602821; (TS27, immunohistochemistry) PMID:30574290; 6 more
- Rbm11: (TS22, RNA in situ) PMID:14681479
- Rbm14: (TS20, immunohistochemistry) PMID:19416963
- Rbm39: (TS23, RNA in situ) PMID:16602821
- Rbm4: (TS22, RNA in situ) PMID:14681479; (TS20, immunohistochemistry) PMID:19416963; 1 more
- Rbm8a: (TS20, RT-PCR) PMID:27618312
- Rbms1: (TS26, western) PMID:35754370; (TS21, western) PMID:35754370; 5 more
- Rbp1: (TS23, RNA in situ) PMID:16602821
- Rbp4: (TS23, RNA in situ) PMID:16602821
- Rcan1 (regulator of calcineurin 1): (TS22, RNA in situ) PMID:14681479; (TS21, western) PMID:24352425
- Rcan2: (TS23, RNA in situ) PMID:16602821
- Rcor2: (TS23, RNA in situ) PMID:16602821
- Rdh13: (TS22, RNA in situ) PMID:14681479
- Rec8: (TS22, RNA in situ) PMID:14681479
- Recql4: (TS22, RNA in situ) PMID:14681479
- Reln: (TS26, immunohistochemistry) PMID:12437591; (TS26, immunohistochemistry) PMID:31097699; 11 more
- Resp18: (TS23, RNA in situ) PMID:16602821
- Rest: (TS26, RT-PCR) PMID:30995482; (TS28, RT-PCR) PMID:30995482; 4 more
- Rexo1: (TS23, RNA in situ) PMID:16602821
- Rfx7: (TS22, RNA in situ) PMID:14681479
- Rfxank: (TS23, RNA in situ) PMID:16602821
- Rgmb: (TS22, RNA in situ) PMID:15053976
- Rgs8: (TS23, RNA in situ) PMID:16602821
- Rgs9: (TS23, RNA in situ) PMID:16602821
- Rhbdl3: (TS23, RNA in situ) PMID:16602821
- Rheb: (TS23, RNA in situ) PMID:16602821
- Rhoa: (TS23, RNA in situ) PMID:21267068
- Rhoj: (TS23, RNA in situ) PMID:16602821
- Rian: (TS23, RNA in situ) PMID:21305344; (TS23, RNA in situ) PMID:16602821
- Rimkla: (TS28, RNA in situ) PMID:21454531
- Rims4: (TS23, RNA in situ) PMID:16602821
- Rnaseh1: (TS23, RNA in situ) PMID:16602821
- Rnaset2a: (TS22, RNA in situ) PMID:14681479
- Rnaset2b: (TS22, RNA in situ) PMID:14681479
- Rnd3: (TS23, RNA in situ) PMID:16602821
- Rnf11: (TS22, RNA in situ) PMID:14681479
- Rnf130: (TS23, RNA in situ) PMID:16602821
- Rnf149: (TS22, RNA in situ) PMID:14681479
- Rnpepl1: (TS23, RNA in situ) PMID:16602821
- Rnu6: (TS21, RNA in situ) PMID:31653921
- Robo1: (TS22, RNA in situ) PMID:30177526
- Robo2: (TS22, RNA in situ) PMID:30177526; (TS23, RNA in situ) PMID:16602821
- Rogdi (rogdi homolog): (TS23, RNA in situ) PMID:16602821
- Ror1: (TS26, RT-PCR) PMID:22328498; (TS27, RT-PCR) PMID:22328498; 1 more
- Ror2: (TS22, RT-PCR) PMID:22328498; (TS26, RT-PCR) PMID:22328498; 2 more
- Rora: (TS26, RNA in situ) PMID:12966220; (TS23, RNA in situ) PMID:16602821; 2 more
- Rorb: (TS22, RNA in situ) PMID:14681479; (TS22, RNA in situ) PMID:12966220; 13 more
- Rpe: (TS22, RNA in situ) PMID:14681479
- Rpl7a: (TS22, RNA in situ) PMID:34321999
- Rpn1: (TS22, RNA in situ) PMID:14681479
- Rpn2: (TS22, RNA in situ) PMID:14681479
- Rpp14: (TS22, RNA in situ) PMID:14681479
- Rpp25: (TS22, RNA in situ) PMID:14681479
- Rps25: (TS23, RNA in situ) PMID:16602821
- Rps27: (TS23, RNA in situ) PMID:16602821
- Rps5: (TS23, immunohistochemistry) PMID:36482253
- Rps6 (ribosomal protein S6): (TS28, immunohistochemistry) PMID:32457579; (TS26, immunohistochemistry) PMID:32457579
- Rps6ka1: (TS23, RNA in situ) PMID:16602821
- Rps6ka2: (TS22, RNA in situ) PMID:14681479
- Rps6ka3: (TS23, RNA in situ) PMID:16602821
- Rps6kb1: (TS22, western) PMID:28341829
- Rptor (regulatory associated protein of MTOR, complex 1): (TS23, RNA in situ) PMID:16602821; (TS22, western) PMID:28341829
- Rrm1 (ribonucleotide reductase M1): (TS22, RNA in situ) PMID:14681479
- Rrm2: (TS22, RNA in situ) PMID:14681479
- Rrm2b (ribonucleotide reductase M2 B (TP53 inducible)): (TS22, RNA in situ) PMID:14681479
- Rrp8: (TS23, RNA in situ) PMID:16602821
- Rspo1: (TS28, RNA in situ) PMID:37651925
- Rspo2: (TS28, RNA in situ) PMID:37651925; (TS22, RNA in situ) PMID:37651925; 1 more
- Rspo3 (R-spondin 3): (TS23, RNA in situ) PMID:21267068; (TS28, RNA in situ) PMID:37651925; 2 more
- Rsrp1: (TS23, RNA in situ) PMID:16602821
- Rtn2: (TS22, RNA in situ) PMID:14681479; (TS23, RNA in situ) PMID:16602821
- Rubcn: (TS23, RNA in situ) PMID:16602821
- Rufy3: (TS23, RNA in situ) PMID:16602821
- Rundc1 (RUN domain containing 1): (TS23, RNA in situ) PMID:16602821
- Runx1t1: (TS22, RNA in situ) PMID:14681479; (TS23, RNA in situ) PMID:16602821
- Rwdd2b: (TS22, RNA in situ) PMID:10729227
- Rxrg: (TS22, RNA in situ) PMID:14681479
- Ryk: (TS22, RNA in situ) PMID:14681479
- S100a10: (TS23, RNA in situ) PMID:16602821
- S1pr1: (TS23, RNA in situ) PMID:16602821
- S1pr2: (TS23, RNA in situ) PMID:16602821
- S1pr3: (TS23, RNA in situ) PMID:16602821
- S1pr4: (TS23, RNA in situ) PMID:16602821
- S1pr5: (TS23, RNA in situ) PMID:16602821
- Sall2: (TS23, RNA in situ) PMID:16602821
- Sall4: (TS23, RNA in situ) PMID:16602821
- Sars2: (TS22, RNA in situ) PMID:14681479
- Sat1 (spermidine/spermine N1-acetyl transferase 1): (TS22, RNA in situ) PMID:14681479
- Satb1: (TS22, RNA in situ) PMID:14681479
- Satb2: (TS24, RNA in situ) PMID:36482253; (TS22, immunohistochemistry) PMID:22892427; 30 more
- Sbk1: (TS22, RNA in situ) PMID:14681479
- Scaf4: (TS22, RNA in situ) PMID:14681479
- Scd2: (TS22, RNA in situ) PMID:14681479
- Scg2: (TS23, RNA in situ) PMID:16602821
- Scg3 (secretogranin III): (TS26, RT-PCR) PMID:30995482; (TS24, RT-PCR) PMID:30995482
- Scg5: (TS28, RNA in situ) PMID:7824189
- Scpep1: (TS23, RNA in situ) PMID:16602821
- Scrn1: (TS23, RNA in situ) PMID:16602821
- Scrt1: (TS23, RNA in situ) PMID:16602821
- Scrt2: (TS23, RNA in situ) PMID:16602821
- Sdcbp: (TS23, RNA in situ) PMID:16602821
- Sdha: (TS22, RNA in situ) PMID:17626619; (TS22, RNA in situ) PMID:14681479
- Sdhb: (TS22, RNA in situ) PMID:14681479; (TS22, RNA in situ) PMID:17626619
- Sdhc: (TS22, RNA in situ) PMID:14681479; (TS22, RNA in situ) PMID:17626619
- Sdhd: (TS22, RNA in situ) PMID:14681479; (TS22, RNA in situ) PMID:17626619
- Sec23a (SEC23 homolog A, COPII coat complex component): (TS23, RNA in situ) PMID:16602821
- Selenot: (TS25, RNA in situ) PMID:40939884
- Sem1: (TS22, RNA in situ) PMID:14681479
- Sema3a: (TS23, RNA in situ) PMID:16602821; (TS22, RNA in situ) PMID:14681479
- Sema3b: (TS23, RNA in situ) PMID:16602821
- Sema3c (sema domain, immunoglobulin domain (Ig), short basic domain, secreted, (semaphorin) 3C): (TS22, RNA in situ) PMID:14681479; (TS23, RNA in situ) PMID:16602821
- Sema3f: (TS28, RNA in situ) PMID:20006658; (TS27, RNA in situ) PMID:20006658; 1 more
- Sema4a: (TS23, RNA in situ) PMID:16602821
- Sema4b: (TS23, RNA in situ) PMID:16602821
- Sema4c: (TS27, RNA in situ) PMID:7656991
- Sema4d: (TS23, RNA in situ) PMID:16602821
- Sema5a: (TS22, RNA in situ) PMID:14681479; (TS23, RNA in situ) PMID:16602821
- Sema6c: (TS28, western) PMID:17029982; (TS28, immunohistochemistry) PMID:17029982
- Sema6d: (TS21, RNA in situ) PMID:12110693; (TS23, RNA in situ) PMID:16602821
- Sema7a: (TS22, RNA in situ) PMID:14681479; (TS23, RNA in situ) PMID:16602821
- Senp2: (TS23, RNA in situ) PMID:16602821
- Senp3: (TS21, immunohistochemistry) PMID:34988397
- Senp5: (TS21, immunohistochemistry) PMID:34988397
- Sephs2: (TS22, RNA in situ) PMID:14681479
- Septin3: (TS23, RNA in situ) PMID:16602821
- Septin4: (TS23, RNA in situ) PMID:16602821
- Septin5: (TS22, RNA in situ) PMID:14681479
- Septin6: (TS23, RNA in situ) PMID:16602821
- Septin7: (TS22, RNA in situ) PMID:14681479
- Serf1: (TS23, RNA in situ) PMID:16602821
- Serpine2: (TS28, RNA in situ) PMID:8306878; (TS27, RNA in situ) PMID:8306878
- Serpinf1: (TS23, RNA in situ) PMID:16602821
- Serpinh1: (TS23, RNA in situ) PMID:16602821
- Sertad4b: (TS22, RNA in situ) PMID:14681479
- Sesn2: (TS23, RNA in situ) PMID:16602821
- Setbp1: (TS23, RNA in situ) PMID:16602821
- Setd5: (TS22, RNA in situ) PMID:14681479
- Setd7: (TS22, RNA in situ) PMID:14681479
- Setdb1: (TS23, RNA in situ) PMID:16602821
- Setmar: (TS22, RNA in situ) PMID:14681479
- Sez6: (TS23, northern) PMID:12351182; (TS27, northern) PMID:12351182; 5 more
- Sez6l: (TS23, RNA in situ) PMID:16602821
- Sf1: (TS23, RNA in situ) PMID:16602821
- Sfn: (TS22, RNA in situ) PMID:14681479
- Sfrp1: (TS25, northern) PMID:11731256; (TS28, northern) PMID:11731256; 11 more
- Sfrp2: (TS22, RNA in situ) PMID:14681479; (TS28, RNA in situ) PMID:11222670; 2 more
- Sfrp4 (secreted frizzled-related protein 4): (TS22, RNA in situ) PMID:14681479; (TS23, RNA in situ) PMID:21267068
- Sfswap: (TS23, RNA in situ) PMID:16602821
- Sgip1: (TS26, RT-PCR) PMID:30995482
- Sgk3: (TS22, RNA in situ) PMID:14681479
- Sgo1: (TS22, RNA in situ) PMID:14681479
- Sgo2a: (TS22, RNA in situ) PMID:14681479
- Sgpl1: (TS22, RNA in situ) PMID:14681479
- Sh3bgr: (TS22, RNA in situ) PMID:14681479
- Sh3glb1: (TS26, RT-PCR) PMID:30995482
- Shank2 (SH3 and multiple ankyrin repeat domains 2): (TS26, RT-PCR) PMID:30995482
- Shh (sonic hedgehog signaling molecule): (TS23, RNA in situ) PMID:16602821; (TS22, RNA in situ) PMID:14681479
- Shroom1: (TS22, RNA in situ) PMID:14681479
- Siah1b: (TS22, RNA in situ) PMID:14681479
- Sik1: (TS22, RNA in situ) PMID:14681479
- Sim1: (TS23, RNA in situ) PMID:16602821
- Sin3a: (TS22, immunohistochemistry) PMID:27399968; (TS23, RNA in situ) PMID:16602821

Structure: neocortex
Identifier: EMAPA:32842
Parent terms: part of cerebral cortex; part of pallium
Child terms with annotated genes: neocortex layer (511); neocortex region (326); prelimbic area (11)
